Set: phosphatidylinositol phosphorylation (GO:0046854)
Species: Drosophila melanogaster
Database: FlyEnrichr library GO Biological Process 2018
Set type: genes annotated to a Gene Ontology biological process

Genes (13):
- fab1 (fab1 kinase)
- fwd (four wheel drive)
- Pi3K21B (Pi3K21B)
- Pi3K59F (Phosphatidylinositol 3-kinase 59F)
- Pi3K68D (Phosphatidylinositol 3-kinase 68D)
- Pi3K92E (Phosphatidylinositol 3-kinase 92E)
- Pi4KIIalpha (Phosphatidylinositol 4-kinase II alpha)
- Pi4KIIIalpha (Phosphatidylinositol 4-kinase III alpha)
- PIP4K (Phosphatidylinositol 5-phosphate 4-kinase)
- Socs16D (Suppressor of Cytokine Signaling at 16D)
- Socs36E (Suppressor of cytokine signaling at 36E)
- Socs44A (Suppressor of Cytokine Signaling at 44A)
- Ttc7 (Tetratricopeptide repeat domain 7)
